# aerobic respiration

Organism: Saccharomyces cerevisiae S288C
Source: Gene Ontology annotations
Aspect: biological process
Evidence codes: IBA biological aspect of ancestor; IEA electronic annotation; IEP expression pattern; IGI genetic interaction; IMP mutant phenotype; RCA reviewed computational analysis

The enzymatic release of energy from inorganic and organic compounds (especially carbohydrates and fats) which requires oxygen as the terminal electron acceptor.

Genes annotated directly (49):
- AAC1 (ADP/ATP carrier protein AAC1): involved in, IGI with PET9 PMID:2167309
- AAG1 (TORC1-signaling effector AAG1): involved in, IGI with RMD9 PMID:17194787
- AI2 (intron-encoded reverse transcriptase aI2): involved in, IEA
- AI3 (intron-encoded DNA endonuclease aI3): involved in, IEA; IBA
- AI4 (intron-encoded DNA endonuclease aI4): involved in, IEA; IBA
- AI5_ALPHA (intron-encoded DNA endonuclease aI5 alpha): involved in, IEA; IBA
- ALG6 (dolichyl-P-Glc:Man(9)GlcNAc(2)-PP-dolichol alpha-1,3-glucosyltransferase): involved in, IMP PMID:15794922
- ALG7 (UDP-N-acetylglucosamine--dolichyl-phosphate N-acetylglucosaminephosphotransferase): involved in, IMP PMID:15794922
- CBP1 (Cbp1p): involved in, IMP PMID:9343381
- COB (cytochrome b): involved in, IMP PMID:391561
- COQ5 (2-hexaprenyl-6-methoxy-1,4-benzoquinone methyltransferase): involved in, IMP PMID:9083049
- COR1 (ubiquinol--cytochrome-c reductase subunit COR1): involved in, IMP PMID:2174874; IBA
- COX1 (cytochrome c oxidase subunit 1): involved in, IMP PMID:9724417; IEA; IBA
- COX11 (Cox11p): involved in, IMP PMID:10617659
- COX13 (cytochrome c oxidase subunit VIa): involved in, IMP PMID:8395517
- COX2 (cytochrome c oxidase subunit 2): involved in, IMP PMID:224191
- COX3 (cytochrome c oxidase subunit 3): involved in, IMP PMID:11171120
- ETR1 (enoyl-): involved in, IMP PMID:11509667
- GDS1 (Gds1p): involved in, IMP PMID:8750239
- HHT1 (histone H3): involved in, IMP PMID:32631887
- HHT2 (histone H3): involved in, IMP PMID:32631887
- ISF1 (Isf1p): involved in, IGI with MBR1 PMID:8208248
- JAC1 (J-type chaperone JAC1): involved in, IMP PMID:9813017
- LAT1 (dihydrolipoyllysine-residue acetyltransferase): involved in, IEA
- MAM33 (Mam33p): involved in, IMP PMID:9305894
- MBR1 (Mbr1p): involved in, IMP PMID:8208248
- MDH1 (malate dehydrogenase MDH1): involved in, IMP PMID:3312168; RCA
- MIX14 (Mix14p): involved in, IMP PMID:19703468
- MIX17 (Mix17p): involved in, IMP PMID:19703468
- NCA2 (Nca2p): involved in, IMP PMID:7723016
- OAR1 (3-oxoacyl-): involved in, IMP PMID:9388293
- PAH1 (phosphatidate phosphatase PAH1): involved in, IMP PMID:8437575
- PET20 (Pet20p): involved in, IMP PMID:16491469
- PET9 (ADP/ATP carrier protein PET9): involved in, IMP PMID:2167309
- PLN1 (Pln1p): involved in, IEP PMID:10618406
- PPA2 (inorganic diphosphatase PPA2): involved in, IMP PMID:1648084
- PUF3 (mRNA-binding protein PUF3): involved in, IMP PMID:17210948
- QCR10 (ubiquinol--cytochrome-c reductase subunit 10): involved in, IGI with QCR6 PMID:8175712
- QCR2 (ubiquinol--cytochrome-c reductase subunit 2): involved in, IMP PMID:3028797
- QCR6 (ubiquinol--cytochrome-c reductase subunit 6): involved in, IMP PMID:8288589
- QCR7 (ubiquinol--cytochrome-c reductase subunit 7): involved in, IMP PMID:2540976
- QCR8 (ubiquinol--cytochrome-c reductase subunit 8): involved in, IMP PMID:8394810
- QCR9 (ubiquinol--cytochrome-c reductase subunit 9): involved in, IMP PMID:1332881
- RIB3 (3,4-dihydroxy-2-butanone-4-phosphate synthase RIB3): involved in, IMP PMID:12595523
- RIP1 (ubiquinol--cytochrome-c reductase catalytic subunit RIP1): involved in, IMP PMID:3036836
- RMD9 (Rmd9p): involved in, IMP PMID:17194786; IMP PMID:17194787
- RSF1 (Rsf1p): involved in, IMP PMID:12734673
- SDH2 (succinate dehydrogenase iron-sulfur protein subunit SDH2): involved in, IBA; RCA
- SLS1 (Sls1p): involved in, IMP PMID:8917313

Genes annotated directly: involved in, RCA (21):
ACO1, ACO2, CIT1, CIT2, CIT3, FUM1, IDH1, IDH2, KGD1, KGD2, KGD4, LPD1, LSC1, LSC2, MAE1, PYC1, PYC2, SDH1, SDH3, SDH4, SDH9

Complexes and other annotated entities (4):
- Mitochondrial 2-oxoglutarate dehydrogenase complex: involved in, RCA
- Mitochondrial isocitrate dehydrogenase complex (NAD+): involved in, RCA
- Mitochondrial respiratory chain complex II: involved in, RCA
- Mitochondrial succinyl-CoA synthetase complex: involved in, RCA

Further genes annotated to more specific terms (60):
- ATP15 (F1F0 ATP synthase subunit epsilon)
- ATP2 (F1F0 ATP synthase subunit beta)
- ATP20 (F1F0 ATP synthase subunit g)
- ATP5 (F1F0 ATP synthase subunit 5)
- BI2 (cytochrome b mRNA maturase bI2)
- BI3 (cytochrome b mRNA maturase bI3)
- BI4 (intron-encoded RNA maturase bI4)
- CDC19 (pyruvate kinase CDC19)
- COX12 (cytochrome c oxidase subunit VIb)
- COX4 (cytochrome c oxidase subunit IV)
- COX5A (cytochrome c oxidase subunit Va)
- COX5B (cytochrome c oxidase subunit Vb)
- COX6 (cytochrome c oxidase subunit VI)
- COX7 (cytochrome c oxidase subunit VII)
- COX8 (cytochrome c oxidase subunit VIII)
- COX9 (cytochrome c oxidase subunit VIIa)
- CYC1 (cytochrome c isoform 1)
- CYC7 (cytochrome c isoform 2)
- CYT1 (ubiquinol--cytochrome-c reductase catalytic subunit CYT1)
- EMI2 (putative glucokinase)
- ENO1 (phosphopyruvate hydratase ENO1)
- ENO2 (phosphopyruvate hydratase ENO2)
- ERR1 (phosphopyruvate hydratase ERR1)
- ERR2 (phosphopyruvate hydratase ERR2)
- ERR3 (phosphopyruvate hydratase ERR3)
- FBA1 (fructose-bisphosphate aldolase FBA1)
- FBP1 (fructose 1,6-bisphosphate 1-phosphatase)
- GLK1 (glucokinase)
- GPM1 (phosphoglycerate mutase GPM1)
- GPM2 (phosphoglycerate mutase family protein GPM2)
- GPM3 (phosphoglycerate mutase family protein GPM3)
- HXK1 (hexokinase 1)
- HXK2 (hexokinase 2)
- IDP1 (isocitrate dehydrogenase (NADP(+)) IDP1)
- IDP2 (isocitrate dehydrogenase (NADP(+)) IDP2)
- IDP3 (isocitrate dehydrogenase (NADP(+)) IDP3)
- MDH2 (malate dehydrogenase MDH2)
- MDH3 (malate dehydrogenase MDH3)
- MTC3 (Mtc3p)
- NCA3 (SUN family protein NCA3)
- NDI1 (NADH-ubiquinone reductase (H(+)-translocating) NDI1)
- NGK1 (hexokinase)
- PDA1 (pyruvate dehydrogenase (acetyl-transferring) subunit E1 alpha)
- PDB1 (pyruvate dehydrogenase (acetyl-transferring) subunit E1 beta)
- PDX1 (Pdx1p)
- PFK1 (6-phosphofructokinase subunit alpha)
- PFK2 (6-phosphofructokinase subunit beta)
- PGI1 (glucose-6-phosphate isomerase)
- PGK1 (phosphoglycerate kinase)
- PSD1 (phosphatidylserine decarboxylase 1)
- PYK2 (pyruvate kinase PYK2)
- SDH5 (succinate dehydrogenase assembly factor SDH5)
- SHH3 (protein SHH3)
- SHH4 (protein SHH4)
- TAZ1 (lysophosphatidylcholine acyltransferase)
- TDH1 (glyceraldehyde-3-phosphate dehydrogenase (phosphorylating) TDH1)
- TDH2 (glyceraldehyde-3-phosphate dehydrogenase (phosphorylating) TDH2)
- TDH3 (glyceraldehyde-3-phosphate dehydrogenase (phosphorylating) TDH3)
- TPI1 (triose-phosphate isomerase TPI1)
- YFH1 (ferroxidase)

Identifier: GO:0009060
Parent terms: is a cellular respiration
Child terms with annotated genes: pyruvate decarboxylation to acetyl-CoA (5); glycolytic process (25); tricarboxylic acid cycle (28); oxidative phosphorylation (45); aerobic electron transport chain (39)
